# Lack of bowel sounds

Organism: Homo sapiens
Source: Human Phenotype Ontology gene annotations

Complete lack of abdominal sounds as assayed by examination of the abdomen with a stethoscope.

Genes with this phenotype in their diseases (2):
- ATRX (ATRX chromatin remodeler): Neuroendocrine tumor of stomach (ORPHA:100075, occasional)
- SDHD (succinate dehydrogenase complex subunit D): Carcinoid syndrome (ORPHA:100093, very rare)

Identifier: HP:0030145
Parent terms: is a Abnormal bowel sounds
